storage vacuole
Sus scrofa, Gene Ontology annotations

A vacuole that functions primarily in the storage of materials, including nutrients, pigments, waste products, and small molecules.

Identifier: GO:0000322
Parent terms: is a vacuole
Aspect: cellular component
Evidence codes: IEA electronic annotation

Genes annotated directly (2):
- CDC42 (cell division cycle 42): located in, IEA
- STX4 (syntaxin 4): located in, IEA
